Gene list: PMC6923932 F4
Species: Homo sapiens
Database: Enrichr library PFOCR Pathways 2023
Study: PMC6923932
Set type: genes read from a pathway figure of a published paper
Resource: https://pfocr.wikipathways.org/

Genes (30):
GRK7 HSP90AB1 ARMC5 PSKH1 MAP3K15 DNAAF9 DDX59 ZBED4 ALPK1 RPS6KL1 G2E3 TAGLN INSRR KCTD8 HSP90AA1 APCS STK32B C9 TNF TSSK2 MAK MYO3B PDIA3 IL6 MYLK4
ZNF215 LGALS1 DCLK2 ANXA2 ZNF74
